Organism: Homo sapiens
Source: Harmonizome dataset Reactome Pathways 2024
Set type: pathway
Association: protein-pathway associations from curated pathways
Measurement: association by literature curation

Genes (8):
DNAJC24, DPH1, DPH2, DPH3, DPH5, DPH6, DPH7, EEF2

Gene list: Synthesis of diphthamide-EEF2
Link: https://reactome.org/PathwayBrowser/#/R-HSA-5358493
